microRNA set: lysophosphatidic acid receptor activity (GO:0070915)
Species: Mus musculus
Database: miEAA, GO Annotations indirect mature

microRNAs (3):
- mmu-miR-1194
- mmu-miR-3063-3p
- mmu-miR-340-5p
